Organism: Mus musculus
Source: Alliance of Genome Resources curated wild-type expression
Aspect: anatomical structure

Genes expressed here (20):
- Lhx9 (LIM homeobox protein 9): (TS22, RNA in situ) PMID:11306624; (TS24, RNA in situ) PMID:11306624
- Lingo1 (leucine rich repeat and Ig domain containing 1): (TS24, immunohistochemistry) PMID:18186492; (TS27, immunohistochemistry) PMID:18186492; 1 more
- Rora (RAR-related orphan receptor alpha): (TS28, RNA in situ) PMID:14966198; (TS28, immunohistochemistry) PMID:14966198
- Lsamp (limbic system-associated membrane protein): (TS28, knock-in reporter) PMID:24633737; (TS28, RNA in situ) PMID:34599206
- Fam3c (FAM3 metabolism regulating signaling molecule C): (TS28, immunohistochemistry) PMID:27256505
- Ntm (neurotrimin): (TS28, RNA in situ) PMID:34599206
- Prmt8 (protein arginine N-methyltransferase 8): (TS28, RNA in situ) PMID:17512914
- Cntn5 (contactin 5): (TS28, RNA in situ) PMID:28346043; (TS28, immunohistochemistry) PMID:28346043
- Negr1 (neuronal growth regulator 1): (TS28, RNA in situ) PMID:34599206
- Spock3 (sparc/osteonectin, cwcv and kazal-like domains proteoglycan 3): (TS28, RNA in situ) PMID:25138526
- Elmo1 (engulfment and cell motility 1): (TS28, RNA in situ) PMID:31521773
- Cited1 (Cbp/p300-interacting transactivator with Glu/Asp-rich carboxy-terminal domain 1): (TS28, RNA in situ) PMID:17047318
- Mir137 (microRNA 137): (TS27, RNA in situ) PMID:30578296
- Neurog2 (neurogenin 2): (TS22, RNA in situ) PMID:11306624; (TS24, RNA in situ) PMID:11306624
- Elmo2 (engulfment and cell motility 2): (TS28, RNA in situ) PMID:31521773
- Calb2 (calbindin 2): (TS25, immunohistochemistry) PMID:11060242
- Rxfp3 (relaxin family peptide receptor 3): (TS24, RNA in situ) PMID:15351514; (TS26, RNA in situ) PMID:15351514
- Opcml (opioid binding protein/cell adhesion molecule-like): (TS28, RNA in situ) PMID:34599206
- Lhx2 (LIM homeobox protein 2): (TS22, RNA in situ) PMID:11306624
- Ptprd (protein tyrosine phosphatase receptor type D): (TS27, RNA in situ) PMID:27026654

Structure: lateral dorsal thalamic nucleus
Identifier: EMAPA:38075
Parent terms: is a thalamic nucleus
